collagen trimer
Homo sapiens, miEAA, miRPathDB GO Cellular component mature

microRNAs (4):
hsa-miR-29a-3p hsa-miR-29b-3p hsa-miR-29c-3p hsa-miR-767-5p
